Meckel syndrome 14
Danio rerio, Alliance of Genome Resources disease annotations

A Meckel syndrome that has material basis in homozygous or compound heterozygous mutation in the TXNDC15 gene on chromosome 5q31.

Identifier: DOID:0070703
Synonyms: MKS14; TXNDC15-RELATED CONDITION
Parent terms: is a autosomal recessive disease; is a Meckel syndrome
Evidence codes: IEA electronic annotation

Associated genes (1):
- txndc15 (thioredoxin domain containing 15): implicated via orthology, IEA based on TXNDC15 (Hsa)
